# Glycogen synthase 3-like kinases (GSK)

Organism: Drosophila melanogaster
Source: FlyBase gene groups

Members (3):
- gskt (gasket)
- Pk34A (Protein kinase at 34A)
- sgg (shaggy)

Identifier: FBgg0000229
Parent terms: subgroup of Cmgc kinases (CMGC)
